positive regulation of dendritic spine morphogenesis
Sus scrofa, Gene Ontology annotations

Any process that increases the rate, frequency, or extent of dendritic spine morphogenesis, the process in which the anatomical structures of a dendritic spine are generated and organized. A dendritic spine is a protrusion from a dendrite and a specialized subcellular compartment involved in synaptic transmission.

Identifier: GO:0061003
Parent terms: is a positive regulation of neuron projection development; is a positive regulation of dendrite morphogenesis; is a positive regulation of dendritic spine development; is a regulation of dendritic spine morphogenesis
Regulates: positively regulates dendritic spine morphogenesis
Aspect: biological process
Evidence codes: IEA electronic annotation

Genes annotated directly: involved in, IEA (5):
CAPRIN1 CAPRIN2 CUX2 GPRASP3 PAFAH1B1
